# Impaired vibration sensation at ankles

Organism: Homo sapiens
Source: DisGeNET, all sources
Class: Finding

Score 0.1 to 0.3 (9):
ABCD1, B4GALNT1, KCND3, PRKCG, ALDH18A1, SPAST, CACNA1G, REEP2, GBA2

UMLS: C1854372
